Gene class: Elevated expression in Neutrophils (cell type group) (part 2 of 3)
Species: Homo sapiens
Database: Human Protein Atlas

Genes, continued:
- NSUN5: (cell type enhanced, 109.7 nCPM)
- MID1IP1: (cell type enhanced, 201.2 nCPM)
- ZNF267: (cell type enhanced, 640.2 nCPM)
- RNASE6: (group enriched, 171.2 nCPM)
- IVNS1ABP (influenza virus NS1A binding protein): (cell type enriched, 3315.1 nCPM)
- NTNG2: (group enriched, 167.8 nCPM)
- IKBIP: (cell type enhanced, 165.6 nCPM)
- TMEM127: (cell type enhanced, 222.6 nCPM)
- ZFAND3: (cell type enhanced, 4124.8 nCPM)
- CD93: (group enriched, 207.5 nCPM)
- LPGAT1: (cell type enhanced, 900.3 nCPM)
- NLRC5: (cell type enhanced, 275.6 nCPM)
- GOLGA7: (cell type enhanced, 295.8 nCPM)
- DAAM2: (cell type enhanced, 600.2 nCPM)
- FNDC3A: (cell type enhanced, 1312.6 nCPM)
- SUCO: (cell type enhanced, 728.7 nCPM)
- STK38L: (cell type enhanced, 655.3 nCPM)
- KBTBD7: (cell type enhanced, 153.2 nCPM)
- CARD6: (cell type enhanced, 89.2 nCPM)
- RAB8B (RAB8B, member RAS oncogene family): (cell type enhanced, 1695.9 nCPM)
- DRAM1: (cell type enhanced, 424.2 nCPM)
- PTPN22: (group enriched, 554.8 nCPM)
- NUP98: (cell type enriched, 1824.6 nCPM)
- NHSL2: (cell type enhanced, 255.3 nCPM)
- LTF (lactotransferrin): (cell type enhanced, 6129.2 nCPM)
- EP300: (cell type enhanced, 860.7 nCPM)
- ABCA1: (cell type enhanced, 1571.1 nCPM)
- GFI1: (cell type enhanced, 83.3 nCPM)
- ACOX1: (cell type enhanced, 385.3 nCPM)
- OSTF1: (cell type enhanced, 713.7 nCPM)
- ERN1: (cell type enhanced, 710.5 nCPM)
- NUP214: (cell type enhanced, 448.9 nCPM)
- KNL1: (cell type enhanced, 124.9 nCPM)
- SCLT1: (cell type enhanced, 1017.4 nCPM)
- ENSG00000285708: (cell type enriched, 455.5 nCPM)
- PELI1 (pellino E3 ubiquitin protein ligase 1): (cell type enhanced, 4332.1 nCPM)
- GPR160: (cell type enhanced, 407.0 nCPM)
- BUB1B (BUB1 mitotic checkpoint serine/threonine kinase B): (cell type enhanced, 43.7 nCPM)
- ITGAL: (cell type enhanced, 310.8 nCPM)
- ECHDC3: (cell type enhanced, 217.7 nCPM)
- PIK3R5: (cell type enhanced, 2074.7 nCPM)
- KIF11: (group enriched, 117.7 nCPM)
- EGR3: (cell type enhanced, 291.0 nCPM)
- AREL1: (cell type enriched, 438.8 nCPM)
- ADGRG3: (cell type enriched, 1721.8 nCPM)
- AGAP2: (cell type enhanced, 56.5 nCPM)
- TRGC1: (cell type enhanced, 6.2 nCPM)
- NBEAL2 (neurobeachin like 2): (cell type enhanced, 242.7 nCPM)
- TOR1B: (cell type enhanced, 78.4 nCPM)
- HSPBAP1: (cell type enhanced, 343.5 nCPM)
- AGTRAP (angiotensin II receptor associated protein): (cell type enhanced, 320.4 nCPM)
- GPR141 (G protein-coupled receptor 141): (cell type enhanced, 10.9 nCPM)
- LASP1NB: (cell type enhanced, 26.2 nCPM)
- LST1: (group enriched, 550.2 nCPM)
- ICAM1: (cell type enhanced, 1484.9 nCPM)
- NUDT5: (cell type enhanced, 491.5 nCPM)
- UHRF1: (cell type enhanced, 40.5 nCPM)
- UBXN2B: (cell type enriched, 908.1 nCPM)
- MMP25: (cell type enriched, 577.0 nCPM)
- CD163L1 (CD163 molecule like 1): (group enriched, 163.8 nCPM)
- ENSG00000258989: (group enriched, 67.1 nCPM)
- RASSF5: (cell type enhanced, 428.4 nCPM)
- MED13L: (cell type enhanced, 3813.7 nCPM)
- IL2RG: (cell type enhanced, 7.4 nCPM)
- FAM53C: (group enriched, 425.6 nCPM)
- PRCP: (cell type enhanced, 328.4 nCPM)
- SUCNR1: (cell type enhanced, 74.9 nCPM)
- LAPTM5: (cell type enhanced, 2085.6 nCPM)
- APMAP (adipocyte plasma membrane associated protein): (cell type enhanced, 452.9 nCPM)
- MCTP2: (cell type enhanced, 4073.1 nCPM)
- BLTP3B: (cell type enhanced, 481.9 nCPM)
- C19orf38: (cell type enhanced, 122.3 nCPM)
- SERINC1: (cell type enhanced, 603.2 nCPM)
- CD55: (cell type enhanced, 7705.1 nCPM)
- SP3: (cell type enhanced, 919.6 nCPM)
- OLR1: (group enriched, 192.1 nCPM)
- EPG5: (cell type enhanced, 288.0 nCPM)
- SH3BP2: (cell type enhanced, 180.0 nCPM)
- ENSG00000285446: (cell type enhanced, 16.6 nCPM)
- PLIN5: (cell type enhanced, 156.4 nCPM)
- KDM3B: (cell type enhanced, 533.6 nCPM)
- REM2: (cell type enhanced, 21.1 nCPM)
- NATD1: (cell type enhanced, 54.9 nCPM)
- EPS15L1: (cell type enhanced, 324.1 nCPM)
- TSPAN2: (cell type enhanced, 204.9 nCPM)
- INHBA: (cell type enhanced, 165.7 nCPM)
- RAB44: (cell type enhanced, 88.3 nCPM)
- DEFA4 (defensin alpha 4): (cell type enriched, 392.3 nCPM)
- AMN1: (group enriched, 361.7 nCPM)
- SLC26A8: (group enriched, 268.2 nCPM)
- LATS2: (cell type enhanced, 446.0 nCPM)
- PLK3: (cell type enhanced, 325.3 nCPM)
- SPDYA: (cell type enhanced, 357.1 nCPM)
- NIN: (cell type enriched, 1499.1 nCPM)
- SHCBP1: (cell type enhanced, 95.1 nCPM)
- IP6K1: (cell type enhanced, 421.1 nCPM)
- LITAF: (cell type enriched, 7072.3 nCPM)
- AKNA: (cell type enhanced, 379.4 nCPM)
- SLC36A4 (solute carrier family 36 member 4): (cell type enhanced, 537.1 nCPM)
- IFIH1: (cell type enhanced, 129.2 nCPM)
- PIK3R6: (cell type enhanced, 40.7 nCPM)
- SKIL: (cell type enhanced, 970.4 nCPM)
- GNAI3: (cell type enhanced, 1086.0 nCPM)
- ATG2A: (cell type enhanced, 362.1 nCPM)
- TAOK3 (TAO kinase 3): (cell type enhanced, 1447.5 nCPM)
- H2BC17 (H2B clustered histone 17): (cell type enhanced, 9.4 nCPM)
- DEFA3: (cell type enriched, 5810.9 nCPM)
- SH3KBP1: (cell type enhanced, 1676.0 nCPM)
- SIRPB2: (cell type enhanced, 279.6 nCPM)
- DCP2: (cell type enhanced, 484.5 nCPM)
- GPR84: (group enriched, 70.6 nCPM)
- TLR1: (group enriched, 547.3 nCPM)
- PPP2R3C: (group enriched, 387.8 nCPM)
- SULT1B1: (cell type enhanced, 508.8 nCPM)
- TMC8: (cell type enhanced, 102.7 nCPM)
- CD300LF: (group enriched, 94.6 nCPM)
- EFHD2: (cell type enhanced, 927.6 nCPM)
- ENSG00000265118: (cell type enhanced, 4.7 nCPM)
- A3GALT2 (alpha 1,3-galactosyltransferase 2): (cell type enhanced, 48.7 nCPM)
- MBOAT2: (cell type enhanced, 666.9 nCPM)
- ZNF277 (zinc finger protein 277): (cell type enhanced, 327.1 nCPM)
- RC3H1: (cell type enhanced, 827.8 nCPM)
- TBKBP1 (TBK1 binding protein 1): (cell type enhanced, 35.1 nCPM)
- SPN: (cell type enhanced, 2.7 nCPM)
- NFAM1: (cell type enriched, 560.4 nCPM)
- RAP2C: (cell type enhanced, 202.5 nCPM)
- LAMP2: (cell type enhanced, 799.9 nCPM)
- FCN1: (group enriched, 713.6 nCPM)
- S100A4: (cell type enhanced, 4487.0 nCPM)
- FYB1: (cell type enhanced, 2831.2 nCPM)
- LRRK2 (leucine rich repeat kinase 2): (group enriched, 2171.3 nCPM)
- ANKRD22 (ankyrin repeat domain 22): (cell type enhanced, 155.1 nCPM)
- DYSF: (cell type enriched, 2844.8 nCPM)
- STAT3: (cell type enhanced, 2979.0 nCPM)
- SIPA1 (signal-induced proliferation-associated 1): (cell type enhanced, 161.3 nCPM)
- CLC: (cell type enriched, 191.3 nCPM)
- CD58: (cell type enhanced, 768.2 nCPM)
- MANBA: (cell type enhanced, 711.9 nCPM)
- ICAM3: (cell type enhanced, 596.1 nCPM)
- PARVG: (cell type enhanced, 95.1 nCPM)
- SYAP1: (cell type enhanced, 2222.1 nCPM)
- GMFG: (cell type enhanced, 1712.0 nCPM)
- LPAR2: (cell type enriched, 158.7 nCPM)
- MBD6: (cell type enhanced, 194.1 nCPM)
- TRAF1: (cell type enhanced, 136.8 nCPM)
- CASP8: (cell type enhanced, 238.4 nCPM)
- RGS19: (cell type enhanced, 273.7 nCPM)
- TNFSF14: (cell type enhanced, 155.5 nCPM)
- CYB5R4: (cell type enhanced, 1022.4 nCPM)
- MSL1: (cell type enriched, 604.9 nCPM)
- GATAD2B: (cell type enhanced, 338.4 nCPM)
- SEC61A2: (cell type enhanced, 88.9 nCPM)
- TGFBR2: (cell type enhanced, 767.3 nCPM)
- VASP (vasodilator stimulated phosphoprotein): (cell type enhanced, 1519.2 nCPM)
- EPB41: (cell type enhanced, 878.8 nCPM)
- WWP2: (cell type enhanced, 748.4 nCPM)
- KIF27: (cell type enhanced, 194.9 nCPM)
- MTF1: (cell type enriched, 795.0 nCPM)
- HIPK1: (cell type enhanced, 548.7 nCPM)
- ERG: (cell type enhanced, 685.0 nCPM)
- PACSIN2: (cell type enhanced, 1361.0 nCPM)
- ANKRD11: (cell type enhanced, 1162.3 nCPM)
- TRIM25: (cell type enhanced, 451.6 nCPM)
- MACIR (macrophage immunometabolism regulator): (cell type enhanced, 92.7 nCPM)
- CREB1: (cell type enhanced, 618.2 nCPM)
- USP9X: (cell type enhanced, 982.5 nCPM)
- TAFA2: (cell type enhanced, 755.1 nCPM)
- CRYBA4: (cell type enhanced, 5.3 nCPM)
- UBR4: (cell type enhanced, 514.4 nCPM)
- KCNE1: (group enriched, 726.7 nCPM)
- FLVCR1: (cell type enhanced, 147.7 nCPM)
- CCRL2 (C-C motif chemokine receptor like 2): (group enriched, 65.8 nCPM)
- TULP2 (TUB like protein 2): (cell type enhanced, 240.2 nCPM)
- WIPF1: (cell type enhanced, 1271.5 nCPM)
- HRH4 (histamine receptor H4): (cell type enhanced, 4.6 nCPM)
- ENSG00000260861: (group enriched, 13.4 nCPM)
- MTMR6 (myotubularin related protein 6): (cell type enhanced, 342.1 nCPM)
- ADM: (group enriched, 524.3 nCPM)
- SIRT5: (cell type enhanced, 138.9 nCPM)
- ENSG00000249240: (cell type enhanced, 254.7 nCPM)
- NCF1: (cell type enriched, 234.9 nCPM)
- VCPKMT: (cell type enhanced, 96.0 nCPM)
- IFNAR2-IL10RB: (cell type enhanced, 3.4 nCPM)
- TLR10: (group enriched, 74.9 nCPM)
- CSF2RA: (group enriched, 750.1 nCPM)
- GPR27: (cell type enriched, 122.5 nCPM)
- IFNAR1: (cell type enhanced, 432.2 nCPM)
- PAK1: (cell type enhanced, 806.4 nCPM)
- SCGB1D1: (cell type enhanced, 13.4 nCPM)
- TIMP2: (cell type enhanced, 739.4 nCPM)
- RALB: (cell type enhanced, 910.2 nCPM)
- MTMR14: (cell type enhanced, 216.3 nCPM)
- MKI67: (cell type enhanced, 203.8 nCPM)
- EVI2A: (cell type enhanced, 68.7 nCPM)
- IL6R (interleukin 6 receptor): (cell type enhanced, 773.0 nCPM)
- ELF4: (cell type enhanced, 130.8 nCPM)
- DOCK5: (cell type enhanced, 3294.7 nCPM)
- MME: (cell type enhanced, 1431.5 nCPM)
- RARA: (cell type enhanced, 281.0 nCPM)
- JMJD6: (cell type enhanced, 294.8 nCPM)
- C3orf62: (cell type enhanced, 141.5 nCPM)
- RIT1: (cell type enhanced, 344.0 nCPM)
- PIK3CB: (cell type enhanced, 574.8 nCPM)
- PRMT2IP (PRMT2 interacting protein): (cell type enhanced, 118.7 nCPM)
- TASL: (cell type enhanced, 58.6 nCPM)
- MGRN1: (cell type enhanced, 293.2 nCPM)
- LMTK2: (cell type enhanced, 487.5 nCPM)
- CRLF3 (cytokine receptor like factor 3): (cell type enhanced, 349.5 nCPM)
- CHIC2: (cell type enhanced, 630.9 nCPM)
- CFP: (cell type enhanced, 1.9 nCPM)
- SLC22A15: (cell type enhanced, 653.5 nCPM)
- LPCAT2: (cell type enhanced, 539.1 nCPM)
- STXBP3: (cell type enhanced, 392.4 nCPM)
- TAB2: (cell type enhanced, 798.0 nCPM)
- ZNF230: (cell type enhanced, 54.4 nCPM)
- SNX18: (cell type enhanced, 202.5 nCPM)
- SP110: (cell type enhanced, 538.7 nCPM)
- ARHGDIB: (cell type enhanced, 1322.1 nCPM)
- FUT7: (group enriched, 67.6 nCPM)
- IL27: (group enriched, 12.1 nCPM)
- ARID4B: (cell type enhanced, 2078.0 nCPM)
- ZNF281: (cell type enriched, 385.3 nCPM)
- CD37: (cell type enhanced, 356.7 nCPM)
- CSF3R: (group enriched, 6775.9 nCPM)
- MSL3: (cell type enhanced, 359.3 nCPM)
- MPO: (group enriched, 2271.8 nCPM)
- OR2B11: (group enriched, 3.9 nCPM)
- CHRNA10: (cell type enhanced, 9.5 nCPM)
- H3-3A: (cell type enhanced, 835.2 nCPM)
- CLEC5A: (group enriched, 66.8 nCPM)
- LCE5A: (group enriched, 1.3 nCPM)
- KCNG2 (potassium voltage-gated channel modifier subfamily G member 2): (cell type enhanced, 119.7 nCPM)
- GMIP (GEM interacting protein): (cell type enhanced, 221.9 nCPM)
- ELMO1: (cell type enhanced, 1758.6 nCPM)
- BCL6-AS1 (BCL6 antisense RNA 1): (group enriched, 94.8 nCPM)
- UBR2: (cell type enhanced, 970.5 nCPM)
- TNFSF13B: (cell type enhanced, 419.5 nCPM)
- PRKCB: (cell type enhanced, 4257.1 nCPM)
- ALPK1: (cell type enriched, 1465.8 nCPM)
- ATXN1 (ataxin 1): (cell type enhanced, 2569.1 nCPM)
- STK4: (cell type enhanced, 1741.0 nCPM)
- CAMK1D (calcium/calmodulin dependent protein kinase ID): (group enriched, 6615.0 nCPM)
- ZNF429: (cell type enriched, 489.9 nCPM)
- ACTR3: (cell type enhanced, 2891.1 nCPM)
- MAPK1: (cell type enhanced, 1044.8 nCPM)
- CYP1B1: (cell type enhanced, 373.6 nCPM)
- CYBA: (cell type enhanced, 1831.7 nCPM)
- PCNX1: (cell type enriched, 4039.5 nCPM)
- TET3: (cell type enhanced, 616.0 nCPM)
- AP5B1: (cell type enhanced, 188.6 nCPM)
- CD300LD: (cell type enhanced, 2.1 nCPM)
- DHX34: (group enriched, 423.2 nCPM)
- ADSS2: (cell type enhanced, 726.7 nCPM)
- RGS14: (cell type enhanced, 123.0 nCPM)
- CXCR1: (cell type enriched, 413.1 nCPM)
- B3GNT5: (cell type enhanced, 584.1 nCPM)
- UHRF2: (cell type enhanced, 376.2 nCPM)
- PECAM1: (cell type enhanced, 524.5 nCPM)
- CYYR1: (cell type enhanced, 138.4 nCPM)
- UBLCP1: (cell type enhanced, 149.2 nCPM)
- BTBD19: (cell type enriched, 200.4 nCPM)
- PXT1: (cell type enhanced, 18.6 nCPM)
- ATP6V1A: (cell type enhanced, 680.2 nCPM)
- FCGR2A: (cell type enriched, 452.3 nCPM)
- LSP1: (cell type enhanced, 79.2 nCPM)
- GRB10: (cell type enhanced, 1211.8 nCPM)
- CLEC17A: (group enriched, 19.9 nCPM)
- C5AR2: (group enriched, 240.8 nCPM)
- NABP1: (cell type enriched, 2644.4 nCPM)
- ROCK1: (cell type enhanced, 1713.9 nCPM)
- CYRIB: (cell type enriched, 6072.3 nCPM)
- PIP4P2 (phosphatidylinositol-4,5-bisphosphate 4-phosphatase 2): (cell type enhanced, 500.9 nCPM)
- ST6GALNAC2 (ST6 N-acetylgalactosaminide alpha-2,6-sialyltransferase 2): (cell type enhanced, 114.6 nCPM)
- RNF166: (cell type enhanced, 153.0 nCPM)
- PCYT1A (phosphate cytidylyltransferase 1A, choline): (cell type enhanced, 196.6 nCPM)
- UBALD2: (cell type enhanced, 399.2 nCPM)
- ATP8A1: (cell type enhanced, 709.7 nCPM)
- IPMK: (cell type enriched, 916.0 nCPM)
- PHACTR1: (cell type enhanced, 1133.6 nCPM)
- RBPJ: (group enriched, 1204.0 nCPM)
- MLNR: (cell type enhanced, 1.8 nCPM)
- PIWIL4: (cell type enhanced, 161.9 nCPM)
- C3AR1: (group enriched, 371.4 nCPM)
- ICAM4: (cell type enhanced, 33.4 nCPM)
- ARID4A: (cell type enhanced, 421.1 nCPM)
- ASAH1: (cell type enhanced, 1696.5 nCPM)
- CCND3: (cell type enhanced, 1913.2 nCPM)
- MIS18BP1 (MIS18 binding protein 1): (cell type enhanced, 414.7 nCPM)
- DNAJC13: (cell type enhanced, 438.0 nCPM)
- TMCC1: (cell type enhanced, 1257.0 nCPM)
- PYGL: (cell type enhanced, 1659.3 nCPM)
- LIPN: (group enriched, 253.2 nCPM)
- DPEP2 (dipeptidase 2): (cell type enhanced, 235.8 nCPM)
- DUSP1: (cell type enhanced, 6470.4 nCPM)
- ATG7 (autophagy related 7): (cell type enhanced, 1938.6 nCPM)
- CSGALNACT2: (group enriched, 2076.3 nCPM)
- DENND3: (cell type enhanced, 805.4 nCPM)
- RELB: (cell type enhanced, 625.2 nCPM)
- SLC8A1: (group enriched, 8664.3 nCPM)
- REPS2: (cell type enriched, 1059.9 nCPM)
- PPM1M (protein phosphatase, Mg2+/Mn2+ dependent 1M): (cell type enhanced, 57.2 nCPM)
- NEIL3: (cell type enhanced, 74.5 nCPM)
- DOK3: (cell type enriched, 585.6 nCPM)
- KLHL8: (cell type enhanced, 282.4 nCPM)
- SSH1: (cell type enhanced, 352.9 nCPM)
- MKNK1: (cell type enhanced, 590.9 nCPM)
- HCLS1: (group enriched, 1495.5 nCPM)
- FCER1G: (cell type enhanced, 3045.3 nCPM)
- HYCC2: (cell type enhanced, 1348.6 nCPM)
- JDP2: (cell type enhanced, 315.1 nCPM)
- SCN5A: (cell type enhanced, 68.2 nCPM)
- NEK7: (cell type enhanced, 794.2 nCPM)
- TCP11L2: (cell type enhanced, 226.7 nCPM)
- POLE: (cell type enhanced, 125.6 nCPM)
- ZSWIM6: (cell type enhanced, 3330.7 nCPM)
- PPCDC: (cell type enhanced, 478.7 nCPM)
- PTPRC: (cell type enriched, 4182.4 nCPM)
- IL10RB: (cell type enhanced, 71.5 nCPM)
- FOXN2: (cell type enhanced, 471.7 nCPM)
- PLCB2: (cell type enhanced, 84.4 nCPM)
- FBRS: (cell type enhanced, 172.1 nCPM)
- BACH1: (cell type enhanced, 948.0 nCPM)
- NPL: (cell type enhanced, 599.3 nCPM)
- NCKAP1L: (cell type enhanced, 263.0 nCPM)
- STK26: (cell type enhanced, 191.6 nCPM)
- LRRC4: (cell type enhanced, 72.2 nCPM)
- GBP2: (cell type enhanced, 831.5 nCPM)
- LRRC25: (cell type enhanced, 170.5 nCPM)
- ENSG00000282804: (cell type enriched, 201.1 nCPM)
- CORO1A: (cell type enhanced, 377.8 nCPM)
- GAPT: (cell type enhanced, 158.7 nCPM)
- ABHD2: (cell type enhanced, 907.5 nCPM)
- AIM2: (cell type enhanced, 104.0 nCPM)
- SVIL: (cell type enhanced, 2215.9 nCPM)
- ADGRE3: (cell type enriched, 369.9 nCPM)
- MAP1LC3B2: (cell type enhanced, 42.4 nCPM)
- KMT2C: (cell type enhanced, 1797.6 nCPM)
- SLCO4C1: (cell type enhanced, 285.9 nCPM)
- IFNGR2: (cell type enhanced, 216.8 nCPM)
- FNDC3B: (cell type enhanced, 6467.4 nCPM)
- PHF20: (cell type enhanced, 1233.7 nCPM)
- FAM91A1: (cell type enhanced, 257.3 nCPM)
- LACTB: (cell type enhanced, 183.9 nCPM)
- NFE2: (cell type enhanced, 300.7 nCPM)
- CNTNAP3C (contactin associated protein family member 3C): (cell type enriched, 143.2 nCPM)
- MEGF9: (cell type enhanced, 2749.6 nCPM)
- PGS1: (cell type enriched, 869.2 nCPM)
- MINDY4B: (cell type enhanced, 3.8 nCPM)
- PPP1R3D: (cell type enhanced, 102.9 nCPM)
- SH3BP5: (cell type enhanced, 795.1 nCPM)
- CASP4: (cell type enhanced, 661.7 nCPM)
- NCAPG: (cell type enhanced, 63.5 nCPM)
- SLC22A13: (cell type enhanced, 6.9 nCPM)
- KIAA0319 (KIAA0319): (cell type enhanced, 149.8 nCPM)
- PRSS57: (cell type enhanced, 57.9 nCPM)
- ATF6 (activating transcription factor 6): (cell type enhanced, 903.8 nCPM)
- CDADC1: (group enriched, 483.9 nCPM)
- TMEM273: (cell type enhanced, 86.9 nCPM)
- STK10: (cell type enhanced, 1534.1 nCPM)
- PTPN7: (cell type enhanced, 118.2 nCPM)
- ETF1: (cell type enhanced, 1218.1 nCPM)
- GBP5 (guanylate binding protein 5): (group enriched, 42.4 nCPM)
- PADI4: (cell type enriched, 215.0 nCPM)
- SLC37A3: (cell type enhanced, 300.9 nCPM)
- HIPK3: (cell type enhanced, 1249.2 nCPM)
- CFLAR: (cell type enhanced, 2588.8 nCPM)
- FHIP2A: (cell type enhanced, 160.7 nCPM)
- TRPM6: (cell type enhanced, 237.8 nCPM)
- PLEKHM3: (cell type enhanced, 243.4 nCPM)
- ENSG00000289768: (group enriched, 44.1 nCPM)
- UGCG: (cell type enhanced, 1446.9 nCPM)
- UBE2D1 (ubiquitin conjugating enzyme E2 D1): (cell type enhanced, 1081.8 nCPM)
- TG: (cell type enhanced, 322.5 nCPM)
- FANCB: (cell type enhanced, 46.4 nCPM)
- TLE3: (cell type enriched, 595.7 nCPM)
- ZNF608 (zinc finger protein 608): (cell type enhanced, 475.8 nCPM)
- APOBR: (cell type enhanced, 261.5 nCPM)
- TUT7: (cell type enhanced, 1481.7 nCPM)
- PITPNA: (cell type enhanced, 766.4 nCPM)
- CSGALNACT1: (cell type enhanced, 2657.9 nCPM)
- TMED8: (cell type enhanced, 230.1 nCPM)
- PPP1R15A (protein phosphatase 1 regulatory subunit 15A): (cell type enhanced, 1636.9 nCPM)
- SKI: (cell type enhanced, 378.7 nCPM)
- GNAI2: (cell type enhanced, 1060.3 nCPM)
- PFKFB2: (cell type enhanced, 308.7 nCPM)
- CCDC88B: (cell type enhanced, 177.0 nCPM)
- TMEM71 (transmembrane protein 71): (group enriched, 1033.9 nCPM)
- EMB: (cell type enriched, 1921.4 nCPM)
- NUMB: (cell type enriched, 2516.4 nCPM)
- RSBN1: (cell type enhanced, 285.9 nCPM)
- GCA: (cell type enriched, 3493.5 nCPM)
- SOS2: (cell type enriched, 1844.9 nCPM)
- ELL: (cell type enhanced, 458.2 nCPM)
- PPP1R15B: (cell type enhanced, 420.6 nCPM)
- MAN2A2: (cell type enhanced, 212.5 nCPM)
- TLR6: (cell type enhanced, 1.9 nCPM)
- FPR2: (cell type enriched, 786.9 nCPM)
- ENSG00000286022: (group enriched, 8.9 nCPM)
- SDCBP: (cell type enhanced, 3303.2 nCPM)
- NCOA2: (cell type enhanced, 1920.1 nCPM)
- ITGAD: (group enriched, 46.2 nCPM)
- THEMIS2: (cell type enhanced, 377.7 nCPM)
- CD200R1 (CD200 receptor 1): (cell type enhanced, 78.8 nCPM)
- TNPO3: (cell type enhanced, 481.5 nCPM)
- ARPC5 (actin related protein 2/3 complex subunit 5): (cell type enhanced, 1600.0 nCPM)
- CLEC4E (C-type lectin domain family 4 member E): (cell type enriched, 1574.6 nCPM)
- LMTK1: (cell type enhanced, 483.8 nCPM)
- SIK3: (cell type enhanced, 3412.0 nCPM)
- IL22RA2: (cell type enhanced, 1.8 nCPM)
- CIP2A: (cell type enhanced, 87.3 nCPM)
- BICD2: (cell type enhanced, 167.5 nCPM)
- GPR42: (cell type enhanced, 2.5 nCPM)
- RHOG: (cell type enhanced, 894.9 nCPM)
- ACSL4: (cell type enhanced, 1707.8 nCPM)
- OPRL1: (cell type enhanced, 2.6 nCPM)
- P2RX1 (purinergic receptor P2X 1): (cell type enhanced, 195.8 nCPM)
- ZNF367: (cell type enhanced, 75.9 nCPM)
- SLC12A9: (cell type enhanced, 94.9 nCPM)
- KIAA0825: (cell type enhanced, 2010.0 nCPM)
- TLR8: (cell type enriched, 337.5 nCPM)
- CENPE: (cell type enhanced, 108.0 nCPM)
- COQ7: (cell type enhanced, 167.8 nCPM)
- CD82: (cell type enhanced, 552.1 nCPM)
- RPS6KA3: (cell type enhanced, 1334.8 nCPM)
- C1orf162: (cell type enhanced, 472.2 nCPM)
- GRINA: (cell type enhanced, 397.2 nCPM)
- SLC22A4: (cell type enhanced, 264.8 nCPM)
- PXK: (cell type enhanced, 568.8 nCPM)
- NLRP3: (group enriched, 173.2 nCPM)
- HIF1A: (cell type enhanced, 1937.7 nCPM)
- PLXNC1: (cell type enriched, 3897.8 nCPM)
- RRM2: (cell type enhanced, 279.3 nCPM)
- TMEM121B: (cell type enhanced, 11.9 nCPM)
- PNPLA8: (cell type enhanced, 1502.7 nCPM)
- RLF: (cell type enhanced, 708.6 nCPM)
- SLC39A11: (cell type enhanced, 637.1 nCPM)
- CLEC6A: (cell type enhanced, 3.5 nCPM)
- MYO1G: (cell type enhanced, 47.6 nCPM)
- FRAT2: (cell type enriched, 285.7 nCPM)
- KLF14: (cell type enhanced, 4.3 nCPM)
- TREML4: (group enriched, 31.6 nCPM)
- DHRSX: (cell type enhanced, 983.7 nCPM)
- PPM1F: (cell type enhanced, 220.8 nCPM)
- STX3: (cell type enhanced, 754.5 nCPM)
- ARHGEF1: (cell type enhanced, 145.1 nCPM)
- CYTH4: (cell type enhanced, 336.9 nCPM)
- FGD3: (cell type enhanced, 683.2 nCPM)
- TYROBP: (cell type enhanced, 2394.5 nCPM)
- AMPH (amphiphysin): (cell type enhanced, 134.9 nCPM)
- SLC11A1: (group enriched, 2203.5 nCPM)
- NLRC4: (group enriched, 348.1 nCPM)
- SLC49A4: (cell type enhanced, 1105.6 nCPM)
- OSBPL9: (cell type enhanced, 1277.0 nCPM)
- DOP1B: (cell type enhanced, 418.9 nCPM)
- ZC3H18: (cell type enhanced, 204.4 nCPM)
- ZBTB34: (cell type enhanced, 63.9 nCPM)
- VAV3: (cell type enhanced, 1072.1 nCPM)
- FAM107B: (cell type enhanced, 2431.2 nCPM)
- KBTBD6: (cell type enhanced, 74.4 nCPM)
- ARAP3: (cell type enhanced, 133.0 nCPM)
- CLEC18A: (cell type enhanced, 7.5 nCPM)
- ARL8A: (cell type enhanced, 202.2 nCPM)
- TAGAP: (cell type enriched, 837.4 nCPM)
- NSMAF: (cell type enhanced, 290.4 nCPM)
- TRGC2: (cell type enhanced, 36.4 nCPM)
- RNF19B: (cell type enriched, 1022.8 nCPM)
- CAMP: (group enriched, 1430.3 nCPM)
- TBC1D10C: (cell type enhanced, 72.1 nCPM)
- BPI: (group enriched, 848.7 nCPM)
- BST1: (group enriched, 224.7 nCPM)
- ADGRE2: (cell type enriched, 1736.7 nCPM)
- ATP6V1B2: (cell type enhanced, 523.5 nCPM)
- NCAPG2: (cell type enhanced, 127.5 nCPM)
- MYB: (cell type enhanced, 215.4 nCPM)
- ACAP2: (cell type enhanced, 2226.0 nCPM)
- HCK: (cell type enhanced, 2704.5 nCPM)
- GRB2: (cell type enhanced, 2323.7 nCPM)
- STX11: (cell type enhanced, 919.0 nCPM)
- B4GALT5: (cell type enhanced, 1670.6 nCPM)
- ENSG00000289690: (cell type enhanced, 30.8 nCPM)
- CEACAM3: (cell type enriched, 225.8 nCPM)
- FFAR3: (cell type enhanced, 2.5 nCPM)
- OXSR1 (oxidative stress responsive kinase 1): (cell type enhanced, 1659.8 nCPM)
